Guide to Pharmacology Chemical Ligands of Receptors
Organism: Homo sapiens
Source: Harmonizome
Chemical ligand-receptor interactions curated by experts

CRHR2 (antisauvagine)
CHRNA1 (pancuronium; A steroid ester in which a 5alpha-androstane skeleton is C-3alpha- and C-17beta-disubstituted with acetoxy groups and 2beta- and 16beta-disubstituted with 1-methylpiperidinium-1-yl groups. It is a non-depolarizing curare-mimetic muscle relaxant. (Chemical Entities of Biological Interest Ontology, CHEBI_7907))
PLAU (WX-UK1)
CASR, KCNJ2, KCNJ4, TRPM4, TRPM5, TRPM7 (spermine; A polyazaalkane that is tetradecane in which the carbons at positions 1, 5, 10 and 14 are replaced by nitrogens. Spermine has broad actions on cellular metabolism. (Chemical Entities of Biological Interest Ontology, CHEBI_15746))
HTR1A (WAY-100635)
GPR55 (T1117)
LPAR3 (OMPT)
KCNQ1 (azimilide; An imidazolidine-2,4-dione that has formula C23H28ClN5O3. (Chemical Entities of Biological Interest Ontology, CHEBI_34545))
FFAR1 (AMG-837)
P2RY11 (dATP; A purine 2'-deoxyribonucleoside 5'-triphosphate having adenine as the nucleobase. (Chemical Entities of Biological Interest Ontology, CHEBI_16284))
HRH1 (2-(3-iodophenyl)histamine)
ADORA3 (MRS1097)
SPHK1 (PF-543)
RXRA (phytanic acid; A branched-chain saturated fatty acid consisting of hexadecanoic acid carrying methyl substituents at positions 3, 7, 11 and 15. (Chemical Entities of Biological Interest Ontology, CHEBI_16285))
SSTR2 (analog 31)
AOC3, MAOA, MAOB, SLC6A2, SLC6A3, SLC6A4 (phenelzine)
PSEN1 (CHF-5074)
NR3C1 (methylprednisolone)
DPP4 (linagliptin)
SLC1A3 (UCPH-101)
KISS1R (kisspeptin-15)
TACR3 (N′ 2-diphenylquinoline-4-carbohydrazide)
KCNJ5, KCNJ6, SLC6A2 (desipramine; A dibenzoazepine consisting of 10,11-dihydro-5H-dibenzo[b,f]azepine substituted on nitrogen with a 3-(methylamino)propyl group. (Chemical Entities of Biological Interest Ontology, CHEBI_47781))
FPR2, GPR32, TRPA1 (resolvin D1; A very long-chain fatty acid that has formula C22H32O5. (Chemical Entities of Biological Interest Ontology, CHEBI_81564))
EZH2 (EI1)
HTR2C (WAY-163909)
BRD3 (RVX 208)
BDKRB1 (compound 11 [PMID:12812482])
DNMT1 (decitabine)
TRPA1 (gentamicin)
